# morphologically

Organism: Homo sapiens
Source: Harmonizome dataset GeneRIF Biological Term Annotations
Set type: biological term
Association: gene-biological term associations from literature-supported statements describing functions of genes
Measurement: association by literature curation

Genes (45):
EGFR, MKI67, ESR2, MME, APOE, VSNL1, FLOT2, PTGS2, SUN2, NF2, NF1, NOX4, SUN1, FLOT1, GNRH1, HSP90B1, MAPT, GP6, ATXN7, AMACR, NCAM1, WDR77, DAB2, WT1, HSPA5,
WT2, TH, TP53, EZH2, COL7A1, DCLK1, PLAT, COQ10A, TARDBP, LRRK2, BRAF, CDX2, BAP1, TPR, SNCA, CDKN2A, CXCL13, CLDN7, KRAS, FOXL2
